hard
Homo sapiens, Harmonizome dataset GeneRIF Biological Term Annotations

Set type: biological term
Association: gene-biological term associations from literature-supported statements describing functions of genes
Measurement: association by literature curation

Genes (8):
- TP73 (tumor protein p73)
- CLCNKB (chloride voltage-gated channel Kb)
- TP53 (tumor protein p53)
- CCN2 (cellular communication network factor 2)
- LRP5 (LDL receptor related protein 5)
- GSTM1 (glutathione S-transferase mu 1)
- CRP (C-reactive protein)
- CFH (complement factor H)
